# tryptophan 5-monooxygenase activity

Organism: Dictyostelium discoideum
Source: Gene Ontology annotations
Aspect: molecular function
Evidence codes: IEA electronic annotation

Catalysis of the reaction: L-tryptophan + tetrahydrobiopterin + O2 = 5-hydroxy-L-tryptophan + 4-alpha-hydroxytetrahydrobiopterin + H2O.

Genes annotated directly (1):
- pah (phenylalanine 4-monooxygenase): enables, IEA

Identifier: GO:0004510
Synonyms: L-tryptophan hydroxylase activity
Parent terms: is a oxidoreductase activity, acting on paired donors, with incorporation or reduction of molecular oxygen, reduced pteridine as one donor, and incorporation of one atom of oxygen
